Relations of Homo sapiens EFNA4 in MSigDB transcription factor motif sets, through Pathway Commons

EFNA4 has its expression controlled by FOXO4; HNF1A; LEF1; MAZ; MEIS1; MYOG; SP1; SRY; TCF3; TCF4; VDR; ZBTB14; ZIC1; ZIC3.